# skeletal system development

Organism: Bos taurus
Source: Gene Ontology annotations
Aspect: biological process
Evidence codes: IBA biological aspect of ancestor; IEA electronic annotation; ISS sequence or structural similarity

The process whose specific outcome is the progression of the skeleton over time, from its formation to the mature structure. The skeleton is the bony framework of the body in vertebrates (endoskeleton) or the hard outer envelope of insects (exoskeleton or dermoskeleton).

Genes annotated directly (6):
- GPR161 (G protein-coupled receptor 161): involved in, ISS
- HOXA11 (homeobox A11): involved in, ISS
- MMP14 (matrix metallopeptidase 14): involved in, IBA; IEA
- NOG (noggin): involved in, IBA; IEA
- NPR3 (natriuretic peptide receptor 3): involved in, ISS
- PKDCC (protein kinase domain containing, cytoplasmic): involved in, IBA; IEA

Genes annotated directly: involved in, IEA (11):
- TRPS1 (transcriptional repressor GATA binding 1)
- IHH (Indian hedgehog signaling molecule)
- BMP7 (bone morphogenetic protein 7)
- MATN3 (matrilin 3)
- CHD7 (chromodomain helicase DNA binding protein 7)
- SOX9 (SRY-box transcription factor 9)
- NKX3-2 (NK3 homeobox 2)
- COL2A1 (collagen type II alpha 1 chain)
- COL1A1 (collagen type I alpha 1 chain)
- DLL3 (delta like canonical Notch ligand 3)
- SH3PXD2B (SH3 and PX domains 2B)

Genes annotated directly: involved in, IBA (13):
- ACAN (aggrecan)
- BCAN (brevican)
- BPNT2 (3'(2'), 5'-bisphosphate nucleotidase 2)
- COL18A1 (collagen type XVIII alpha 1 chain)
- COL1A2 (collagen type I alpha 2 chain)
- HAPLN1 (hyaluronan and proteoglycan link protein 1)
- HAPLN4 (hyaluronan and proteoglycan link protein 4)
- MMP16 (matrix metallopeptidase 16)
- NCAN (neurocan)
- PAX1 (paired box 1)
- PTHLH (parathyroid hormone like hormone)
- TFAP2A (transcription factor AP-2 alpha)
- VCAN (versican)

Further genes annotated to more specific terms (121):
ACTN3, ADAMTS12, AMELX, ANKRD11, ANXA6, ATF2, ATG9A, BGLAP, BMP4, BMP6, BMPR1B, BMPR2, CCDC154, CCN4, CD44, CER1, COL11A1, COL11A2, COL13A1, COL5A1, COL5A3, CREB3L2, CYP26B1, DDR2, DDRGK1,
DEAF1, DLX2, DSCAML1, DYNC2I1, EBP, EDNRA, EIF4A3, EPYC, EVC, FBN2, FGF2, FGF4, FGFR2, FGFR3, FOXC1, FREM1, GDF5, GJA1, GPLD1, HAND2, HHIP, HMGA2, HOXA1, HOXA2, HOXA3,
HOXB4, HOXC11, HOXC9, HOXD11, HOXD3, HOXD9, HYAL1, HYAL2, HYAL3, IFITM5, IGF1, INPPL1, IRX5, ITGB8, LAMA5, LEP, LEPR, LRP5, LRRC17, LTF, MAPK11, MBTPS2, MEF2C, MEGF8, MMP13,
MTHFD1L, MUSTN1, MYOC, NEUROG1, NFIA, NFIB, NIPBL, NPPC, OGN, OPTC, OSR1, OSR2, PDGFRA, PHOSPHO1, PKD1, PLXNB1, PPIB, PRKRA, PTPRC, RAB23, RANBP3L, RARG, RB1, RFLNB, RHOA,
RYR1, SBDS, SCX, SEMA4D, SLC10A7, SLC26A2, SNORC, SNX19, SULF1, SULF2, TGFB1, TGM2, TIFAB, TRIP11, TWIST1, UCMA, VKORC1, WNT1, WNT2B, WNT5A, WNT5B

Identifier: GO:0001501
Synonyms: skeletal development
Parent terms: is a system development; is a animal gross anatomical part developmental process
Child terms with annotated genes: skeletal system morphogenesis (60); embryonic skeletal system development (32); cartilage development (48); bone development (65)
